Phenotype: abnormal embryonic hematopoiesis
Species: Mus musculus
Database: Mouse Genome Informatics, Mammalian Phenotype annotations of single-gene genotypes
Description: anomaly in the development of primarily large, nucleated erythroblasts as well as some megakaryocytes and primitive macrophages that circulate in the embryonic and extraembryonic tissues, and which occurs in blood islands in the yolk sac from E7-E11 in the mouse and through 10 weeks in humans
Identifier: MP:0003396
Synonyms: abnormal embryonic haematopoiesis; abnormal primitive haematopoiesis; abnormal primitive hematopoiesis
Parent terms: is a abnormal extraembryonic tissue physiology; is a abnormal hemopoiesis
Child terms with annotated genes: abnormal embryonic erythropoiesis (30)

Genes whose perturbation gives this phenotype (34):
- Abcb10 (ATP-binding cassette, sub-family B member 10): Abcb10<tm1.2Tafu>/Abcb10<tm1.2Tafu> PMID:24421385
- Alas2 (aminolevulinic acid synthase 2, erythroid): Alas2<tm1Mym>/Y PMID:10562540
- Birc6 (baculoviral IAP repeat-containing 6): Birc6<tm1Sjen>/Birc6<tm1Sjen> PMID:15485903
- Brd1 (bromodomain containing 1): Brd1<tm1Hko>/Brd1<tm1Hko> PMID:21753189
- Casp8 (caspase 8): Casp8<tm1Syon>/Casp8<tm1Syon> PMID:12404118
- Cbfb (core binding factor beta): Cbfb<tm1Tno>/Cbfb<tm1Tno> PMID:9159135
- Dennd1a (DENN domain containing 1A): Dennd1a<em1Jgfu>/Dennd1a<em1Jgfu> PMID:30884041
- Ebp (EBP cholestenol delta-isomerase): Ebp<Td-ho>/Y PMID:10987663
- Eng (endoglin): Eng<tm1Hma>/Eng<tm1Hma> PMID:10625534
- Fen1 (flap structure specific endonuclease 1): Fen1<tm1Bhsh>/Fen1<tm1Bhsh> PMID:17283043
- Gata2 (GATA binding protein 2): Gata2<tm1Sho>/Gata2<tm1Sho> PMID:8078582
- Gt(ROSA)26Sor (gene trap ROSA 26, Philippe Soriano): Gt(ROSA)26Sor<tm1.1(PDGFB)Cbet>/Gt(ROSA)26Sor<tm1.1(PDGFB)Cbet> PMID:16690964
- Hus1 (HUS1 checkpoint clamp component): Hus1<tm1Led>/Hus1<tm1Led> PMID:10921903
- Itga2b (integrin alpha 2b): Itga2b<tm1(GFP/cre)Emam>/Itga2b<tm1(GFP/cre)Emam> PMID:12871637
- Klf6 (Kruppel-like transcription factor 6): Klf6<tm1Fdmn>/Klf6<+> PMID:16234353
- Lfng (LFNG O-fucosylpeptide 3-beta-N-acetylglucosaminyltransferase): Lfng<tm1Rjo>/Lfng<tm1Rjo> PMID:19217325
- Lmo2 (LIM domain only 2): Lmo2<tm1Thr>/Lmo2<tm1Thr> PMID:8033210
- Ncoa6 (nuclear receptor coactivator 6): Ncoa6<tm1.1Jkr>/Ncoa6<tm1.1Jkr> PMID:12446700
- Nkx2-5 (NK2 homeobox 5): Nkx2-5<tm1Siz>/Nkx2-5<tm1Siz> PMID:10021345
- Npm1 (nucleophosmin 1): Npm1<tm1Ppp>/Npm1<tm1Ppp> PMID:16007073; Npm1<tm2Ppp>/Npm1<tm2Ppp> PMID:16007073
- Pdgfrb (platelet derived growth factor receptor, beta polypeptide): Pdgfrb<tm1Rheu>/Pdgfrb<tm1Rheu> PMID:16690964
- Plcg1 (phospholipase C, gamma 1): Plcg1<tm1Ine>/Plcg1<tm1Ine> PMID:11748152; Plcg1<tm2Gcrp>/Plcg1<tm2Gcrp> PMID:11744703
- Rapgef2 (Rap guanine nucleotide exchange factor (GEF) 2): Rapgef2<tm1.2Hous>/Rapgef2<tm1.2Hous> PMID:20595512
- Runx1 (runt related transcription factor 1): Runx1<tm1Dow>/Runx1<tm1Dow> PMID:8565077; Runx1<tm2Dow>/Runx1<+> PMID:9558367; Runx1<tm1Spe>/Runx1<tm2Spe> PMID:10226014; 12 more
- Smad5 (SMAD family member 5): Smad5<tm1Cxd>/Smad5<tm1Cxd> PMID:10079220
- Sox17 (SRY (sex determining region Y)-box 17): Sox17<tm1Sjm>/Sox17<tm1Sjm> PMID:17655922
- Tal1 (T cell acute lymphocytic leukemia 1): Tal1<tm1Sho>/Tal1<tm1Sho> PMID:7830794; Tal1<tm1Wehi>/Tal1<tm1Wehi> PMID:7624372; Tal1<tm2Wehi>/Tal1<tm2Wehi> PMID:10572089
- Tgfb1 (transforming growth factor, beta 1): Tgfb1<tm1N>/Tgfb1<tm1N> PMID:7600998
- Tgfbr2 (transforming growth factor, beta receptor II): Tgfbr2<tm1Mmt>/Tgfbr2<tm1Mmt> PMID:8873772
- Tsc2 (TSC complex subunit 2): Tsc2<tm2.2Djk>/Tsc2<tm2.2Djk> PMID:19357198
- Ubc (ubiquitin C): Ubc<tm1Rrk>/Ubc<tm1Rrk> PMID:17491588
- Wbp1l (WW domain binding protein 1 like): Wbp1l<tm2a(EUCOMM)Hmgu>/Wbp1l<tm2a(EUCOMM)Hmgu> PMID:31845480
- Zfat (zinc finger and AT hook domain containing): Zfat<tm1Sawa>/Zfat<tm1Sawa> PMID:20660741
- Zfp36l2 (zinc finger protein 36, C3H type-like 2): Zfp36l2<tm2Pjb>/Zfp36l2<tm2Pjb> PMID:19633199

Further genes annotated to more specific terms (24):
- Adar (adenosine deaminase, RNA-specific)
- Arid3a (AT-rich interaction domain 3A)
- Cdx1 (caudal type homeobox 1)
- Cdx4 (caudal type homeobox 4)
- Ddrgk1 (DDRGK domain containing 1)
- Elp1 (elongator complex protein 1)
- Erg (ETS transcription factor)
- Etv2 (ets variant 2)
- Gata1 (GATA binding protein 1)
- Gfi1b (growth factor independent 1B)
- Irf2bp2 (interferon regulatory factor 2 binding protein 2)
- Jak2 (Janus kinase 2)
- Ldb1 (LIM domain binding 1)
- Med24 (mediator complex subunit 24)
- Myb (Myb proto-oncogene, transcription factor)
- Myc (Myc proto-oncogene, bHLH transcription factor)
- Pofut2 (protein O-fucosyltransferase 2)
- Rcor1 (REST corepressor 1)
- Rnh1 (ribonuclease/angiogenin inhibitor 1)
- Rpl38 (ribosomal protein L38)
- Socs3 (suppressor of cytokine signaling 3)
- Tfrc (transferrin receptor)
- Zfp36l1 (zinc finger protein 36, C3H type-like 1)
- Zfpm1 (zinc finger protein, multitype 1)
